LIMB-GIRDLE MUSCULAR DYSTROPHY
Homo sapiens, Enrichr library ClinVar 2025

Set type: genes associated with a disease
Resource: https://www.ncbi.nlm.nih.gov/clinvar/

Genes (30):
- GMPPB (GDP-mannose pyrophosphorylase B)
- SACS (sacsin molecular chaperone)
- MYH7 (myosin heavy chain 7)
- ANO5 (anoctamin 5)
- FLNC (filamin C)
- TRAPPC11 (trafficking protein particle complex subunit 11)
- LMNA (lamin A/C)
- MYO18B (myosin XVIIIB)
- LAMA2 (laminin subunit alpha 2)
- FKRP (fukutin related protein)
- SCN4A (sodium voltage-gated channel alpha subunit 4)
- POMT2 (protein O-mannosyltransferase 2)
- RYR1 (ryanodine receptor 1)
- NEB (nebulin)
- COL6A3 (collagen type VI alpha 3 chain)
- DYSF (dysferlin)
- TRIM32 (tripartite motif containing 32)
- TTR (transthyretin)
- POPDC1 (popeye domain cAMP effector 1)
- POMGNT1 (protein O-linked mannose N-acetylglucosaminyltransferase 1 (beta 1,2-))
- SYNE1 (spectrin repeat containing nuclear envelope protein 1)
- SGCA (sarcoglycan alpha)
- SGCD (sarcoglycan delta)
- POMT1 (protein O-mannosyltransferase 1)
- CAV3 (caveolin 3)
- CAPN3 (calpain 3)
- SGCB (sarcoglycan beta)
- SGCG (sarcoglycan gamma)
- DNM2 (dynamin 2)
- MYH2 (myosin heavy chain 2)
